NCOA2 (nuclear receptor coactivator 2)
Homo sapiens, TFLink, small-scale evidence

Targets (2):
- ABCB11 (ATP binding cassette subfamily B member 11): inferred by curator [IntAct_via_DoRothEA]; PMID 25675114, 24234451
- AR (androgen receptor): inferred by curator [TRRUST]; PMID 29087512, 17079484
